Organism: Xenopus tropicalis
Source: Alliance of Genome Resources disease annotations
Evidence codes: IEA electronic annotation

Associated genes (1):
- slc24a5 (solute carrier family 24 member 5): implicated via orthology, IEA based on SLC24A5 (Hsa)

Disease: oculocutaneous albinism type VI
An oculocutaneous albinism that has material basis in an autosomal recessive null mutation of the SLC24A5 gene on chromosome 15q21.1.
Identifier: DOID:0080614
Synonyms: OCA6; oculocutaneous albinism-6; OCULOCUTANEOUS ALBINISM TYPE 6; SLC24A5-RELATED CONDITION; SLC24A5-RELATED DISORDERS
Parent terms: is a Nonsyndromic Oculocutaneous Albinism
